Gene set: BL461 (RBM14)
Species: Homo sapiens
Database: Harmonizome dataset NURSA Protein Complexes
Set type: protein complex
Association: protein-protein complex associations by identification of protein in complex recovered using IP-MS
Measurement: protein complex by immuno-precipitation followed by mass spectrometry

Genes (79):
- HNRNPU (heterogeneous nuclear ribonucleoprotein U)
- SMARCA5 (SNF2 related chromatin remodeling ATPase 5)
- TRIM28 (tripartite motif containing 28)
- AHNAK (AHNAK nucleoprotein)
- MAD1L1 (mitotic arrest deficient 1 like 1)
- SNRPE (small nuclear ribonucleoprotein polypeptide E)
- HCFC1 (host cell factor C1)
- ACTA2 (actin alpha 2, smooth muscle)
- HSP90AB1 (heat shock protein 90 alpha family class B member 1)
- TNPO3 (transportin 3)
- LMNA (lamin A/C)
- TARDBP (TAR DNA binding protein)
- CAPG (capping actin protein, gelsolin like)
- PTBP1 (polypyrimidine tract binding protein 1)
- RBM6 (RNA binding motif protein 6)
- HSPA1B (heat shock protein family A (Hsp70) member 1B)
- NUMA1 (nuclear mitotic apparatus protein 1)
- UBE2S (ubiquitin conjugating enzyme E2 S)
- PLOD3 (procollagen-lysine,2-oxoglutarate 5-dioxygenase 3)
- TUBA1C (tubulin alpha 1c)
- ACTG1 (actin gamma 1)
- DNM2 (dynamin 2)
- RBMXL1 (RBMX like 1)
- MPO (myeloperoxidase)
- SFPQ (splicing factor proline and glutamine rich)
- KIF2C (kinesin family member 2C)
- PPIA (peptidylprolyl isomerase A)
- HSPB1 (heat shock protein family B (small) member 1)
- DDX5 (DEAD-box helicase 5)
- BAG2 (BAG cochaperone 2)
- CDC5L (cell division cycle 5 like)
- ACTL6A (actin like 6A)
- PGK1 (phosphoglycerate kinase 1)
- HNRNPK (heterogeneous nuclear ribonucleoprotein K)
- SEPTIN2 (septin 2)
- PLCB2 (phospholipase C beta 2)
- CUL1 (cullin 1)
- ENO2 (enolase 2)
- HNRNPD (heterogeneous nuclear ribonucleoprotein D)
- HSPA1L (heat shock protein family A (Hsp70) member 1 like)
- RPS3 (ribosomal protein S3)
- H2BC21 (H2B clustered histone 21)
- HSPA8 (heat shock protein family A (Hsp70) member 8)
- HNRNPM (heterogeneous nuclear ribonucleoprotein M)
- H2AC25 (H2A clustered histone 25)
- HSPA9 (heat shock protein family A (Hsp70) member 9)
- HNRNPA1 (heterogeneous nuclear ribonucleoprotein A1)
- S100A9 (S100 calcium binding protein A9)
- PRDX1 (peroxiredoxin 1)
- SMC1A (structural maintenance of chromosomes 1A)
- GAPDH (glyceraldehyde-3-phosphate dehydrogenase)
- SLTM (SAFB like transcription modulator)
- FBXO11 (F-box protein 11)
- HNRNPUL2 (heterogeneous nuclear ribonucleoprotein U like 2)
- RPS17 (ribosomal protein S17)
- PLOD2 (procollagen-lysine,2-oxoglutarate 5-dioxygenase 2)
- EPRS1 (glutamyl-prolyl-tRNA synthetase 1)
- HSP90B1 (heat shock protein 90 beta family member 1)
- PCBP3 (poly(rC) binding protein 3)
- HSPA5 (heat shock protein family A (Hsp70) member 5)
- TKT (transketolase)
- HSPA6 (heat shock protein family A (Hsp70) member 6)
- PRB4 (proline rich protein BstNI subfamily 4)
- NT5C1B (5'-nucleotidase, cytosolic IB)
- SMC3 (structural maintenance of chromosomes 3)
- KIF14 (kinesin family member 14)
- TPI1 (triosephosphate isomerase 1)
- UBA1 (ubiquitin like modifier activating enzyme 1)
- TAF10 (TATA-box binding protein associated factor 10)
- CPSF6 (cleavage and polyadenylation specific factor 6)
- RNASE3 (ribonuclease A family member 3)
- HSPD1 (heat shock protein family D (Hsp60) member 1)
- MATR3 (matrin 3)
- PLOD1 (procollagen-lysine,2-oxoglutarate 5-dioxygenase 1)
- RBM14 (RNA binding motif protein 14)
- COLGALT1 (collagen beta(1-O)galactosyltransferase 1)
- RPS18 (ribosomal protein S18)
- HNRNPA2B1 (heterogeneous nuclear ribonucleoprotein A2/B1)
- PDCD10 (programmed cell death 10)
